N2-acetyl-L-ornithine:2-oxoglutarate 5-transaminase activity
Rattus norvegicus, Gene Ontology annotations

Catalysis of the reaction: N(2)-acetyl-L-ornithine + 2-oxoglutarate = N-acetyl-L-glutamate 5-semialdehyde + L-glutamate.

Identifier: GO:0003992
Synonyms: N2-acetyl-L-ornithine:2-oxoglutarate 5-aminotransferase activity; N2-acetylornithine 5-aminotransferase activity
Parent terms: is a transaminase activity
Aspect: molecular function
Evidence codes: TAS traceable author statement

Genes annotated directly (1):
- Oat (ornithine aminotransferase): enables, TAS PMID:3840476
